Gene set: PDZD2
Species: Homo sapiens
Database: Harmonizome dataset NURSA Protein-Protein Interactions
Description: PDZ domain containing 2. Proteins containing PDZ domains have been shown frequently to bind the C-termini of transmembrane receptors or ion channels. They have also been shown to bind to other PDZ domain proteins and could possibly be involved in intracellular signalling. The protein encoded by this gene contains six PDZ domains and shares sequence similarity with pro-interleukin-16 (pro-IL-16). Like pro-IL-16, the encoded protein localizes to the endoplasmic reticulum and is thought to be cleaved by a caspase to produce a secreted peptide containing two PDZ domains. In addition, this gene is upregulated in primary prostate tumors and may be involved in the early stages of prostate tumorigenesis. [provided by RefSeq, Jul 2008] (NCBI Entrez Gene Database, 23037)
Link: http://www.ncbi.nlm.nih.gov/gene/23037
Set type: interacting protein
Association: protein-protein associations by co-occurrence of proteins in complexes recovered using IP-MS
Measurement: protein complex by immuno-precipitation followed by mass spectrometry

Genes (4):
- SSBP4 (single stranded DNA binding protein 4)
- NAIF1 (nuclear apoptosis inducing factor 1)
- NHSL1 (NHS like 1)
- PDPK1 (3-phosphoinositide dependent protein kinase 1)
